Relations of Saccharomyces cerevisiae HES1 in curated interaction databases, through Pathway Commons

HES1 interacts with CCR4 (BioGRID) [PMID 29158339]; SSA1 (IntAct) [PMID 19536198]; SSA2 (IntAct) [PMID 19536198].